Organism: Homo sapiens
Source: Harmonizome dataset COMPARTMENTS Text-mining Protein Localization Evidence Scores
Set type: cellular component
Association: protein-cellular component associations from automated text-mining of biomedical literature
Measurement: association by text-mining

Genes (28):
BST2 CYB5R3 BTG3 YJU2B PPIA CDSN TRIM5 FURIN RFX1 CRYGD ERVW-1 USH2A CENPV LMAN1 GFER CD4 GYPC DNAJB1 DAXX DOK1 TSG101 LPO FASN LAMP2 HSPA8
P4HB HSPD1 DMBT1

Gene list: virion membrane
The lipid bilayer surrounding a virion. (Gene Ontology, GO_0055036)
